Organism: Candida dubliniensis CD36
Source: Gene Ontology annotations
Aspect: biological process
Evidence codes: IEA electronic annotation

Genes annotated directly (1):
- CD36_24100 (ubiquitin-specific protease): acts upstream of or within, IEA

GO term: negative regulation of error-prone translesion synthesis
Any process that stops, prevents or reduces the frequency, rate or extent of error-prone translesion synthesis.
Identifier: GO:1904332
Synonyms: down regulation of error-prone translesion synthesis; down regulation of mutagenic PRR; down-regulation of error-prone translesion synthesis; down-regulation of mutagenic PRR; downregulation of error-prone translesion synthesis; downregulation of mutagenic PRR
Parent terms: is a negative regulation of response to stimulus; is a regulation of error-prone translesion synthesis; is a negative regulation of DNA biosynthetic process
Regulates: negatively regulates error-prone translesion synthesis
